THAP4 (THAP domain containing 4)
Homo sapiens, DoRothEA, low-confidence levels D and E

Confidence scale: A (highest, curated) to E (lowest, predicted from motifs or co-expression)

Confidence E, positive mode of regulation (1160):
AAMP, AATF, ABCB7, ABCF3, ABHD12, ABHD8, ABT1, ACOT8, ACOX3, ACTR1A, ACTR1B, ACTR3B, ADCK2, ADPRS, ADRM1, AGAP3, AHCY, AIP, AKIP1, AKR1B1, AKR7A2, AKT1S1, ALDOA, ALG3, ALKBH5,
ALKBH7, AMBRA1, ANAPC11, ANKRD54, ANP32B, AP2A1, AP2M1, AP2S1, AP3D1, APEH, APRT, ARAF, ARF1, ARF5, ARFGAP2, ARFIP2, ARL2, ARL3, ARL8A, ARMH3, ARPC1A, ARPC4, ARPC5L, ASMTL, ATAD3A,
ATF4, ATG101, ATG4D, ATG9A, ATOX1, ATP13A2, ATP5F1C, ATP5F1D, ATP5F1E, ATP5MC1, ATP5MC2, ATP5MC3, ATP5ME, ATP5MF, ATP5MG, ATP5MJ, ATP5MK, ATP5PB, ATP5PD, ATP5PF, ATP5PO, ATP6V0B, ATP6V0C, ATP6V0D1, ATP6V1F,
ATP6V1H, ATRAID, AURKAIP1, AVEN, AXIN1, B4GALT2, B9D2, BABAM1, BABAM2, BAD, BAG1, BAG6, BANF1, BAP1, BAX, BCAP31, BCKDK, BCL7B, BFAR, BHLHE40, BLOC1S3, BLOC1S4, BLVRB, BNIP1, BOD1,
BOLA1, BOLA3, BOP1, BORCS6, BRI3, BRK1, BRMS1, BSG, BTF3, BUD13, BUD23, BUD31, C11orf68, C12orf57, C15orf61, C19orf47, C19orf53, C1orf56, C1QBP, C1QTNF4, C20orf96, C6orf136, C6orf47, C8orf82, CANT1,
CAPNS1, CARM1, CC2D1A, CCDC106, CCDC12, CCDC124, CCDC22, CCDC86, CCM2, CCNQ, CCT7, CD2BP2, CD320, CDC34, CDC42EP1, CDIP1, CDIPT, CDK16, CDK5, CENPB, CHCHD10, CHCHD2, CHCHD3, CHCHD4, CHCHD5,
CHCHD6, CHID1, CHMP1A, CHMP2A, CHMP4B, CHMP6, CHPF, CHTF8, CIAO2B, CIAO3, CIB1, CINP, CISD3, CITED4, CIZ1, CKS1B, CLPP, CLPTM1, CLPTM1L, CLTA, CLTB, CLUH, CNIH4, CNPPD1, COA3,
COA4, COA6, COA8, COASY, COMMD1, COMMD5, COMT, COPE, COPRS, COPS6, COPS7A, COPS9, COX14, COX4I1, COX5A, COX5B, COX6A1, COX6B1, COX6C, COX7A2L, COX7B, COX7C, COX8A, COXFA4, CPSF4,
CPTP, CRADD, CRAT, CREB3, CSNK2A2, CSNK2B, CTDNEP1, CTNNBL1, CTSD, CTU2, CUEDC2, CUTA, CWC15, CYB5R1, CYC1, CYTH2, DAP3, DAPK3, DAXX, DCTN2, DCTN3, DCTPP1, DCUN1D5, DCXR, DDA1,
DDRGK1, DDT, DDX41, DDX49, DDX54, DEAF1, DEDD2, DEXI, DGAT1, DGCR6L, DGUOK, DHPS, DHRS11, DHRS4, DHRSX, DHX30, DLX5, DMAC1, DMAC2, DMTN, DMWD, DNAJA2, DNAJA3, DNAJB12, DNAJC1,
DNAJC30, DNAJC5, DNAJC8, DNPEP, DNTTIP1, DOHH, DPM2, DPM3, DRAP1, DRG1, DTNBP1, DUS1L, DVL1, DYNLRB1, DYNLT1, E2F4, ECE2, ECH1, ECHS1, ECI1, ECSIT, EDF1, EEF1D, EEF2, EEFSEC,
EIF1, EIF2B2, EIF3B, EIF3D, EIF3F, EIF3G, EIF3H, EIF3I, EIF3K, EIF5A, EIF6, ELAC2, ELAVL1, ELOB, ELOF1, ELP5, EMC3, EMC4, EMC6, EMC8, ENDOG, ENTREP3, EPN1, ERAL1, ERCC1,
ERGIC3, ERI3, ESRRA, ESS2, EVI5L, EXOC3, EXOG, EXOSC4, EXOSC5, EXOSC7, EXTL3, FAM174C, FAM222B, FAM234A, FAM32A, FAM3A, FAM50A, FAM89B, FANCE, FARSA, FASTKD4, FAU, FBL, FBRSL1, FBXL15,
FBXO2, FBXO31, FBXO6, FBXW4, FBXW5, FBXW9, FH, FIBP, FIS1, FKBP8, FKTN, FLAD1, FLII, FLOT2, FOXK2, FOXP4, FUNDC2, FXR2, GABARAP, GADD45GIP1, GAPDH, GARIN5A, GET3, GFER, GIPC1,
GIT1, GLRX5, GMPR2, GNB1L, GNB2, GNG5, GNL1, GPANK1, GPI, GPKOW, GPS1, GPX4, GRHPR, GRK6, GSK3A, GSS, GSTO1, GSTP1, GTF2A2, GTF2E2, GTF2F1, GTF2F2, GTF2IRD1, GTF3A, GTF3C5,
GTPBP6, H2AX, H2AZ1, HACL2, HADHA, HAGH, HAX1, HDAC11, HDDC3, HDGF, HDHD5, HEBP1, HEBP2, HGS, HIGD2A, HINT1, HINT2, HMCES, HMG20B, HMGA1, HMOX2, HRAS, HSBP1, HSCB, HSD11B1L,
HSD17B10, HSF1, HSPBP1, HTRA2, IAH1, IDH3B, IDH3G, IGBP1, IGSF8, ILRUN, IMMT, IMP3, IMP4, INTS1, INTS15, INTS5, IRF2BP1, ISCA2, ISOC2, JMJD8, JTB, KARS1, KCTD21, KDELR1, KEAP1,
KIAA2013, KIF1C, KLC2, KLHDC3, LAGE3, LAMTOR1, LAMTOR2, LAMTOR4, LAMTOR5, LCMT1, LDHB, LENG1, LONP1, LRFN3, LRP10, LRPAP1, LRR1, LRRC41, LRRC42, LRRC47, LRRC73, LRWD1, LSM10, LSM2, LSM3,
LSM4, LSM6, LTAP1, LYPLA2, LYRM4, MACROD1, MAD1L1, MAD2L2, MAF1, MALSU1, MANBAL, MAP1S, MAP2K2, MAP2K5, MAP3K10, MAP7D1, MAPK3, MAPRE3, MARK4, MAZ, MBD3, MCAT, MCRIP1, MCRIP2, MCRS1,
MDH2, MEA1, MED10, MED11, MED15, MED16, MED19, MED27, MED9, MEPCE, MESP1, METTL26, METTL5, MFN2, MGAT4B, MICOS10, MICOS13, MIEN1, MIF, MIF4GD, MIIP, MLF2, MLST8, MLX, MMAB,
MNDA, MON1A, MOSPD3, MPG, MPI, MPLKIP, MPND, MPST, MPV17L2, MRM3, MRPL10, MRPL11, MRPL12, MRPL14, MRPL15, MRPL16, MRPL17, MRPL2, MRPL20, MRPL21, MRPL22, MRPL24, MRPL27, MRPL28, MRPL34,
MRPL36, MRPL37, MRPL39, MRPL4, MRPL40, MRPL43, MRPL45, MRPL49, MRPL51, MRPL52, MRPL54, MRPL55, MRPL57, MRPL58, MRPL9, MRPS11, MRPS12, MRPS15, MRPS17, MRPS18A, MRPS18B, MRPS2, MRPS21, MRPS24, MRPS26,
MRPS30, MRPS34, MRPS5, MRPS7, MRPS9, MT-ND4, MTCH1, MTLN, MUL1, MVB12A, MYG1, MYL6B, MYPOP, MZT2B, NAA38, NABP2, NACA, NANS, NAXE, NCAPH2, NCBP2AS2, NCKIPSD, NDUFA1, NDUFA10, NDUFA12,
NDUFA13, NDUFA2, NDUFA3, NDUFA6, NDUFA8, NDUFAB1, NDUFAF2, NDUFAF3, NDUFB1, NDUFB10, NDUFB11, NDUFB2, NDUFB3, NDUFB4, NDUFB5, NDUFB6, NDUFB7, NDUFB9, NDUFC1, NDUFS3, NDUFS4, NDUFS5, NDUFS6, NDUFS7, NDUFS8,
NDUFV1, NDUFV3, NECAB3, NEDD8, NELFB, NELFE, NENF, NFKBIB, NFKBIL1, NGRN, NHP2, NIT1, NME2, NOA1, NOB1, NOC2L, NOC4L, NOMO1, NOP10, NOP53, NOSIP, NPM3, NR1H2, NR2C2AP, NR2F6,
NRBP1, NSA2, NSFL1C, NSUN5, NT5C, NT5C3B, NTMT1, NUBP1, NUBP2, NUDC, NUTF2, OAZ1, OGDH, OGFOD3, OST4, OTUB1, OXA1L, PACSIN3, PAOX, PARK7, PARL, PCBD1, PCIF1, PDAP1, PDCD2L,
PDE6D, PDRG1, PEDS1, PEF1, PELI3, PELP1, PEMT, PES1, PET100, PET117, PEX14, PEX16, PEX39, PFDN1, PFDN2, PFDN6, PFKL, PGAM1, PGAP6, PGLS, PHB2, PHETA1, PHF23, PHF5A, PHLDB3,
PI4K2A, PIGT, PIH1D1, PIN1, PINX1, PITHD1, PKM, PKN1, PLEKHJ1, PLEKHM2, PMPCA, PMPCB, PMVK, PNKD, POLD2, POLDIP2, POLE4, POLR2C, POLR2E, POLR2G, POLR2I, POLR2J, POLR2L, POLR3K, POLRMT,
POMGNT2, POP4, POP7, PPM1G, PPP1CA, PPP1R14B, PPP1R26, PPP1R37, PPP1R7, PPP2R1A, PPP2R2D, PPP2R5D, PPP4C, PPP5C, PPP6R1, PQBP1, PRADC1, PRCC, PRDX2, PRDX5, PRELID1, PRKAR1B, PRKCSH, PRKCZ, PRMT1,
PRPF31, PRPF6, PSENEN, PSMA5, PSMA7, PSMB1, PSMB3, PSMB4, PSMB5, PSMB6, PSMB7, PSMC3, PSMC5, PSMD13, PSMD3, PSMD4, PSMD8, PSMD9, PSME1, PSMF1, PSMG2, PSMG3, PTDSS1, PTDSS2, PTGES2,
PTPA, PTPMT1, PTPN23, PUF60, PUSL1, PWWP2B, PYM1, R3HCC1, RAB11B, RAB11FIP5, RAB1B, RABAC1, RABEP2, RABGGTA, RABL6, RACK1, RAD23A, RALY, RANBP3, RANGAP1, RBM15B, RBM42, RCC1L, RCE1, REPIN1,
RETREG2, REXO4, RFNG, RHBDD2, RHOG, RIC8A, RILPL1, RITA1, RNF10, RNF113A, RNF121, RNF126, RNF167, RNF181, RNF187, RNF25, RNF5, RNF7, RNH1, RNPEPL1, RNPS1, ROMO1, RP9, RPL10A, RPL11,
RPL12, RPL13, RPL13A, RPL14, RPL18, RPL18A, RPL19, RPL21, RPL22, RPL23, RPL23A, RPL24, RPL26L1, RPL27, RPL27A, RPL28, RPL29, RPL3, RPL31, RPL32, RPL34, RPL35, RPL35A, RPL36, RPL36AL,
RPL37, RPL37A, RPL38, RPL4, RPL6, RPL7A, RPL8, RPLP0, RPLP1, RPLP2, RPP38, RPS10, RPS11, RPS13, RPS14, RPS15, RPS16, RPS17, RPS18, RPS19, RPS19BP1, RPS2, RPS20, RPS21, RPS23,
RPS25, RPS27A, RPS28, RPS3, RPS5, RPS6, RPS8, RPS9, RPUSD1, RPUSD3, RRAGC, RRP1, RTCB, RTF2, RTL8A, RTL8B, RTL8C, RTRAF, RUVBL1, RUVBL2, SAC3D1, SAE1, SAMD1, SAMD10, SAMM50,
SAP18, SART1, SCAF1, SCAMP2, SCAMP3, SCAND1, SCAP, SCO2, SCYL1, SDF2, SDF4, SDHA, SDHAF1, SDHAF2, SELENOH, SENP3, SERF2, SERGEF, SETD1A, SF3A2, SF3B2, SF3B5, SF3B6, SFXN4, SGF29,
SGTA, SHARPIN, SHFL, SIGMAR1, SIRT2, SLBP, SLC10A3, SLC25A1, SLC25A11, SLC25A23, SLC25A26, SLC25A3, SLC25A38, SLC25A39, SLC25A5, SLC25A6, SLC2A8, SLC35A4, SLC35E4, SLC52A2, SLIRP, SLX9, SMARCB1, SMDT1, SMG5,
SMIM1, SMIM12, SMIM26, SMPD1, SNAP47, SNAPC2, SNAPIN, SNF8, SNRNP25, SNRPA, SNRPB, SNRPC, SNRPD2, SNRPD3, SNRPF, SNRPN, SNTA1, SNU13, SNX12, SNX17, SOD1, SORBS3, SPAG7, SPATA2, SPG21,
SPINDOC, SPRYD3, SQSTM1, SRP68, SSNA1, SSR2, SSRP1, SSU72, ST3GAL3, ST6GALNAC6, STARD10, STK11, STK16, STK25, STOML2, STRN4, STUB1, STX4, STX5, SULT1B1, SUMO3, SUPT4H1, SUPT5H, SURF1, SURF2,
SYNGR2, SYS1, TACO1, TADA3, TAF12, TBC1D10B, TBC1D22A, TBC1D25, TBCA, TBCB, TBL3, TCEA2, TCF25, TCF3, TCOF1, TESK1, TEX264, TFPT, THAP11, THAP3, THAP7, THOP1, THRA, TIGD5, TIMM10,
TIMM13, TIMM17B, TIMM22, TIMM23, TIMM29, TIMM44, TIMM50, TIMM8B, TKT, TMA7, TMED1, TMEM101, TMEM109, TMEM11, TMEM115, TMEM120A, TMEM127, TMEM129, TMEM147, TMEM14C, TMEM161A, TMEM183A, TMEM186, TMEM203, TMEM205,
TMEM222, TMEM223, TMEM250, TMEM258, TMEM39B, TMEM53, TMUB1, TNIP1, TOLLIP, TOM1, TOMM22, TOMM34, TOMM40, TOMM7, TOP1MT, TPGS1, TPI1, TPRA1, TPRG1L, TRAF7, TRAPPC1, TRAPPC2L, TRAPPC3, TRIM28, TRIM8,
TRIR, TRMT112, TRMT2A, TRMT61A, TRPT1, TSEN34, TSFM, TSG101, TSR3, TSSC4, TUFM, TUSC1, TUSC2, TWF2, TXN2, TXNDC17, TXNL4A, UBA1, UBA52, UBAC1, UBAC2, UBB, UBE2D2, UBE2I, UBE2J2,
UBE2L3, UBE2M, UBE2Q1, UBE2R2, UBE2S, UBL4A, UBL5, UBL7, UBOX5, UBQLN4, UBTD1, UBXN1, UBXN6, UCK1, UFC1, UQCC3, UQCC4, UQCC5, UQCR10, UQCR11, UQCRB, UQCRC1, UQCRFS1, UQCRH, URM1,
UROD, USE1, USP39, UXT, VAC14, VDAC1, VDAC2, VPS18, VPS25, VPS28, VPS4A, VPS51, VPS72, WBP2, WDR24, WDR46, WDR5, WDR83OS, WFS1, WIPI2, WIZ, WRNIP1, XAB2, XRCC1, XRCC6,
YBX1, YIPF1, YIPF2, YIPF3, YJU2, ZBTB45, ZBTB7A, ZC3H3, ZCCHC17, ZER1, ZFPL1, ZMAT5, ZMYND19, ZNF219, ZNF282, ZNF358, ZNF428, ZNF48, ZNF524, ZNF579, ZNF581, ZNF598, ZNF622, ZNF628, ZNF653,
ZNF672, ZNF768, ZNF777, ZNF787, ZNF865, ZNHIT1, ZNHIT2, ZNHIT3, ZNRD2, ZNRF1
